Organism: Candida tropicalis MYA-3404
Source: Gene Ontology annotations
Aspect: biological process
Evidence codes: IEA electronic annotation

Genes annotated directly (1):
- SIR2 (Sir2p): acts upstream of or within, IEA

GO term: recombination within rDNA repeats
Genetic recombination within the DNA of the genes coding for ribosomal RNA.
Identifier: GO:0045458
Synonyms: recombination within ribosomal DNA repeats
Parent terms: is a DNA recombination; is a maintenance of rDNA
